# ATP-dependent protein disaggregase activity

Organism: Sus scrofa
Source: Gene Ontology annotations
Aspect: molecular function
Evidence codes: IEA electronic annotation

An ATP-dependent molecular chaperone activity that mediates the solubilization of ordered protein aggregates.

Genes annotated directly (3):
- CLPB (ClpB family mitochondrial disaggregase): enables, IEA
- HSPA8 (heat shock protein family A (Hsp70) member 8): enables, IEA
- VPS4A (vacuolar protein sorting 4 homolog A): enables, IEA

Identifier: GO:0140545
Parent terms: is a ATP-dependent activity; is a protein-containing complex destabilizing activity
